Organism: Saccharomyces cerevisiae S288C
Source: Gene Ontology annotations
Aspect: cellular component
Evidence codes: IBA biological aspect of ancestor; IDA direct assay; IEA electronic annotation; IPI physical interaction

Genes annotated directly (7):
- EMC3 (ER membrane complex subunit EMC3): part of, IDA PMID:19325107; IPI PMID:19325107; IDA PMID:29809151; IBA
- EMC2 (Emc2p): is active in, IDA PMID:19325107 | part of, IDA PMID:19325107; IPI PMID:19325107; IDA PMID:29809151; IBA
- EMC1 (Emc1p): part of, IDA PMID:19325107; IPI PMID:19325107; IDA PMID:29809151; IEA; 1 more
- EMC4 (chaperone EMC4): part of, IDA PMID:19325107; IPI PMID:19325107; IDA PMID:29809151; IBA
- EMC10 (Emc10p): part of, IDA PMID:29809151
- EMC6 (Emc6p): is active in, IDA PMID:19325107 | part of, IDA PMID:19325107; IPI PMID:19325107; IDA PMID:29809151; IEA; 1 more
- EMC5 (Emc5p): part of, IDA PMID:19325107; IPI PMID:19325107; IDA PMID:29809151; IBA

GO term: EMC complex
A transmembrane protein complex located in the endoplasmic reticulum (ER) involved in the insertion of newly synthesized proteins in the membrane of the ER. In S. cerevisiae, it has six members: EMC1, EMC2, AIM27, EMC4, KRE27, and EMC6.
Identifier: GO:0072546
Parent terms: is a membrane protein complex; is a endoplasmic reticulum protein-containing complex; part of endoplasmic reticulum membrane
